Organism: Homo sapiens
Source: miEAA, GO Annotations indirect mature

microRNAs (29):
hsa-miR-1-3p, hsa-miR-125a-5p, hsa-miR-140-5p, hsa-miR-183-5p, hsa-miR-192-5p, hsa-miR-19a-3p, hsa-miR-19b-3p, hsa-miR-206, hsa-miR-22-3p, hsa-miR-26b-5p, hsa-miR-29b-3p, hsa-miR-302b-3p, hsa-miR-30c-5p, hsa-miR-3149, hsa-miR-3606-3p, hsa-miR-381-3p, hsa-miR-4282, hsa-miR-4426, hsa-miR-4647, hsa-miR-4662b, hsa-miR-4686, hsa-miR-513a-3p, hsa-miR-513c-3p, hsa-miR-541-5p, hsa-miR-587,
hsa-miR-593-5p, hsa-miR-608, hsa-miR-675-5p, hsa-miR-9-5p

microRNA set: response to denervation involved in regulation of muscle adaptation (GO:0014894)
